Gene list: Impaired Righting Response (MP:0001523)
Species: Mus musculus
Database: Enrichr library KOMP2 Mouse Phenotypes 2022
Set type: genes associated with a phenotype
Resource: https://www.mousephenotype.org/

Genes (43):
- Abcg8 (ATP binding cassette subfamily G member 8)
- Avp (arginine vasopressin)
- Cdh23 (cadherin related 23 (otocadherin))
- Cep170b (centrosomal protein 170B)
- Cimap1d (CIMAP1 family member D)
- Cyba (cytochrome b-245, alpha polypeptide)
- Eef1b2 (eukaryotic translation elongation factor 1 beta 2)
- Epgn (epithelial mitogen)
- Epha10 (Eph receptor A10)
- Fastkd5 (FAST kinase domains 5)
- Fgf7 (fibroblast growth factor 7)
- Gnao1 (guanine nucleotide binding protein, alpha O)
- Grm7 (glutamate receptor, metabotropic 7)
- Hapln1 (hyaluronan and proteoglycan link protein 1)
- Hecw1 (HECT, C2 and WW domain containing E3 ubiquitin protein ligase 1)
- Hsd17b1 (hydroxysteroid (17-beta) dehydrogenase 1)
- Igsf11 (immunoglobulin superfamily, member 11)
- Inhbb (inhibin beta-B)
- Ipp (IAP promoted placental gene)
- Kcne1 (potassium voltage-gated channel, Isk-related subfamily, member 1)
- Kcnj6 (potassium inwardly-rectifying channel, subfamily J, member 6)
- Klf7 (Kruppel-like transcription factor 7 (ubiquitous))
- Ky (kyphoscoliosis peptidase)
- Lepr (leptin receptor)
- Mcub (mitochondrial calcium uniporter dominant negative beta subunit)
- Myo7a (myosin VIIA)
- Pfdn6 (prefoldin subunit 6)
- Pkp4 (plakophilin 4)
- Polr1c (polymerase (RNA) I polypeptide C)
- Prss2 (serine protease 2)
- Rnf25 (ring finger protein 25)
- Rxylt1 (ribitol xylosyltransferase 1)
- Samm50 (SAMM50 sorting and assembly machinery component)
- Serpinb5 (serine (or cysteine) peptidase inhibitor, clade B, member 5)
- Slc8b1 (solute carrier family 8 (sodium/lithium/calcium exchanger), member B1)
- Srbd1 (S1 RNA binding domain 1)
- Stat1 (signal transducer and activator of transcription 1)
- Svop (SV2 related protein)
- Tent5a (terminal nucleotidyltransferase 5A)
- Tpo (thyroid peroxidase)
- Ush1c (USH1 protein network component harmonin)
- Utp4 (UTP4 small subunit processome component)
- Yeats2 (YEATS domain containing 2)
